Disease: spondyloepimetaphyseal dysplasia, Missouri type
Species: Homo sapiens
Database: GenCC gene-disease validity submissions
Identifier: MONDO:0011198

Genes (1):
- MMP13 (matrix metallopeptidase 13): moderate (autosomal dominant, Ambry Genetics); strong (autosomal dominant, Labcorp Genetics (formerly Invitae)) PMID:16167086 PMID:19615667; supportive (autosomal dominant, Orphanet); definitive (autosomal dominant, G2P) PMID:8412645 PMID:19615667; 1 more
